Organism: Mus musculus
Source: miEAA, GO Annotations indirect mature

microRNAs (31):
mmu-miR-324-3p, mmu-miR-294-3p, mmu-miR-706, mmu-miR-412-3p, mmu-miR-149-5p, mmu-miR-295-3p, mmu-miR-340-5p, mmu-miR-804, mmu-miR-665-3p, mmu-miR-466f, mmu-miR-105, mmu-miR-291a-3p, mmu-miR-150-5p, mmu-miR-1981-5p, mmu-miR-1983, mmu-miR-3082-5p, mmu-miR-466f-5p, mmu-miR-186-5p, mmu-miR-3110-5p, mmu-miR-24-3p, mmu-miR-1971, mmu-miR-742-3p, mmu-miR-302d-3p, mmu-miR-302b-3p, mmu-miR-124-3p,
mmu-miR-34b-5p, mmu-miR-136-5p, mmu-miR-5125, mmu-miR-5127, mmu-miR-302a-3p, mmu-miR-362-5p

microRNA set: membrane insertase activity (GO:0032977)
